Organism: Homo sapiens
Source: Gene Ontology annotations
Aspect: biological process
Evidence codes: IBA biological aspect of ancestor; IDA direct assay; IEA electronic annotation; IMP mutant phenotype; ISS sequence or structural similarity

Genes annotated directly (17):
- YBX3 (Y-box binding protein 3): involved in, IMP (occurs in intestinal epithelial cell; occurs in corneal epithelial cell) PMID:22711822
- CASP2 (caspase 2): involved in, IDA PMID:30025878
- CASP8 (caspase 8): involved in, IDA PMID:31827280; ISS; IEA
- MIR223 (microRNA 223): involved in, ISS (occurs in myocardium)
- MIR485 (microRNA 485): involved in, IDA PMID:25910754
- PELI1 (pellino E3 ubiquitin protein ligase 1): involved in, IMP PMID:29883609; IEA
- MIR101-1 (microRNA 101-1): involved in, IDA PMID:25910754
- MIR221 (microRNA 221): involved in, IDA PMID:25910754
- MIR214 (microRNA 214): involved in, IDA PMID:25910754
- BIRC3 (baculoviral IAP repeat containing 3): involved in, IBA
- ADPRS (ADP-ribosylserine hydrolase): involved in, ISS; IEA
- MIR22 (microRNA 22): involved in, IDA PMID:25910754
- ARHGEF2 (Rho/Rac guanine nucleotide exchange factor 2): involved in, ISS
- BIRC2 (baculoviral IAP repeat containing 2): involved in, IBA
- SLC25A4 (solute carrier family 25 member 4): involved in, IMP PMID:16507998
- FZD9 (frizzled class receptor 9): involved in, ISS
- RIPK1 (receptor interacting serine/threonine kinase 1): involved in, ISS; IEA

Genes annotated directly: involved in, IEA (4):
CAV1, MAP3K7, BOK, MUTYH

Complexes and other annotated entities (2):
- Caspase-2 complex: involved in, IDA PMID:30025878
- hsa-miR-155-5p: involved in, IDA PMID:25910754

GO term: negative regulation of necroptotic process
Any process that decreases the rate, frequency or extent of a necroptotic process, a necrotic cell death process that results from the activation of endogenous cellular processes, such as signaling involving death domain receptors or Toll-like receptors.
Identifier: GO:0060546
Parent terms: is a regulation of necroptotic process; is a negative regulation of programmed necrotic cell death
Regulates: negatively regulates necroptotic process
